Set: sensitivity
Species: Homo sapiens
Database: Harmonizome dataset GeneRIF Biological Term Annotations
Set type: biological term
Association: gene-biological term associations from literature-supported statements describing functions of genes
Measurement: association by literature curation

Genes (1207):
A4GALT, ABCA1, ABCA4, ABCB1, ABCC2, ABCC4, ABCC8, ABCG2, ABHD4, ABL1, ABL2, ACACB, ACAD10, ACE, ACE2, ACHE, ACP1, ACSM3, ACTC1, ACVR1C, ADAM12, ADAM17, ADAM9, ADCY6, ADCY8,
ADD1, ADGRA2, ADGRE5, ADH1B, ADIPOQ, ADIPOR1, ADIPOR2, ADM, ADORA2A, ADRA2A, ADRA2C, ADRB1, ADRB2, AFP, AGO2, AGT, AGTR1, AGXT, AHI1, AHRR, AHSG, AKAP5, AKR1B1, AKT1, AKT1S1,
ALB, ALDH1A2, ALDH2, ALMS1, ALPP, AMACR, AMH, AMHR2, ANGPT2, ANGPTL6, ANK3, ANKK1, ANO1, ANO2, ANO6, ANXA10, ANXA2, ANXA6, APAF1, APC, APEX1, APLN, APOA1, APOA4, APOA5,
APOB, APOBEC3F, APOBEC3H, APOC3, APOE, APP, APTX, AQP4, AQP5, AQP7, AQP9, AR, ARAP3, ARHGEF12, ARHGEF5, ARPC1B, ARRB2, ASAH1, ASCL1, ASIP, ASNS, ASS1, ATF4, ATG5, ATM,
ATMIN, ATP1A1, ATP1A3, ATP2A1, ATP2A2, ATP2A3, ATP2B1, ATP5PF, ATP7B, ATR, ATRX, AURKA, AURKB, AVPR1A, BAD, BAG1, BAG3, BAK1, BAX, BBC3, BBS12, BCL11A, BCL2, BCL2A1, BCL2L1,
BCL2L11, BCL2L2, BCR, BDKRB2, BDNF, BECN1, BGLAP, BIK, BIRC5, BIRC7, BLM, BLOC1S4, BMI1, BMP4, BMPR2, BNIP3, BRAF, BRAP, BRCA1, BRCA2, BRIP1, BST2, BTK, BTNL2, C3,
C5AR2, CA6, CACNA1C, CACNA1D, CACNA1E, CACNA1H, CACNA1S, CACNA2D3, CALCA, CALM1, CAPN1, CAPN10, CARD8, CASP3, CASP8, CASQ2, CASR, CAT, CATSPER1, CAV1, CAV3, CBL, CBS, CCKAR, CCKBR,
CCL2, CCL20, CCN2, CCN6, CCNB1, CCND1, CCNE1, CCNG1, CCNT1, CCR1, CCR3, CCR5, CD14, CD163, CD209, CD226, CD244, CD276, CD34, CD36, CD38, CD4, CD40, CD40LG, CD44,
CD63, CD70, CD81, CD8A, CD9, CDC25C, CDC73, CDH13, CDIP1, CDK1, CDK4, CDK5, CDK6, CDKAL1, CDKN1A, CDKN1B, CDKN2A, CDKN2B, CEACAM5, CENPW, CES2, CFH, CFL1, CFLAR, CFTR,
CGB3, CHEK1, CHEK2, CHFR, CHGA, CHRNA2, CHRNA4, CHRNB2, CHRNB4, CIP2A, CLCN1, CLCN2, CLDN1, CLDN3, CLDN4, CLIP1, CLOCK, CLPTM1L, CLU, CMA1, CNGA3, CNGB3, CNR1, COL18A1, COL1A1,
COL3A1, COL4A5, COMT, CRABP1, CRBN, CRP, CRTC2, CRYAB, CSNK1E, CSNK2A1, CST3, CTCF, CTF1, CTNNB1, CTPS2, CTSH, CUL5, CX3CR1, CXCL8, CXCR1, CXCR2, CYC1, CYP11B2, CYP19A1, CYP1A1,
CYP24A1, CYP26B1, CYP2C19, CYP2C9, CYP2D6, CYP2E1, CYP3A4, CYP3A5, CYP4F2, DCK, DCLRE1C, DDAH2, DDB2, DEFA1, DEFB4A, DEL22Q11.2, DIABLO, DICER1, DISC1, DLG2, DLG3, DNAJA3, DNAJC15, DNASE1, DND1,
DNMT1, DNMT3A, DNMT3B, DPP4, DPYD, DRD2, DRD4, DROSHA, DSP, DUSP1, DUSP4, DUSP6, E2F1, E2F3, EBI3, EDN1, EFEMP1, EGF, EGFR, EGR1, EIF3H, EIF4E, EIF4EBP1, ELAVL1, ELAVL4,
ELF5, ELN, ELOVL6, ENDOG, ENG, ENO1, ENPP1, ENTPD4, EPCAM, EPHX2, EPO, EPOR, ERBB2, ERBB3, ERCC1, ERCC2, ERCC4, ERCC5, ERCC6, ERCC6L, ERG, ERRFI1, ESR1, ESR2, ETS2,
ETV4, ETV6, EXO1, EZH2, F10, F2, F2R, F2RL1, F2RL2, F2RL3, F3, F5, F7, F8, FAAH, FABP2, FABP3, FABP4, FADD, FADS1, FADS2, FAIM2, FAM168A, FANCA, FANCD2,
FANCL, FAS, FASLG, FASN, FBN1, FBXO5, FCGR1A, FCGR2A, FGF14, FGF19, FGF21, FGFR2, FGFR3, FGFR4, FHL1, FKBP6, FKBPL, FLG, FLNA, FLOT2, FLT1, FNDC5, FOXA2, FOXC1, FOXC2,
FOXD2, FOXM1, FOXO1, FOXO3, FPGS, FSHR, FTL, FTO, FUT2, FUT3, FXN, FYN, FZD9, GABRA1, GABRA2, GABRB3, GABRG2, GALE, GAPDH, GAS6, GAST, GATA2, GATA3, GATA6, GBF1,
GCH1, GDF15, GH1, GHR, GHRHR, GHRL, GIP, GJA3, GJA8, GJB2, GLI1, GLRA1, GLRA2, GNAS, GNB3, GOLM1, GP1BA, GPC3, GPLD1, GPX1, GPX3, GRIN2A, GRIN2C, GRK2, GRK5,
GRN, GRPR, GSK3A, GSK3B, GSN, GSTA4, GSTM1, GSTP1, GSTT1, GUCA1A, GUCY2C, GUCY2F, H19, H2AX, HAVCR1, HBA1, HBB, HBE1, HDAC2, HDAC3, HDAC4, HDAC5, HDAC6, HDAC9, HECA,
HELQ, HEXIM1, HFE, HHEX, HIF1A, HIPK2, HJURP, HLA-DQA1, HLA-G, HMGA1, HMGA2, HMMR, HMOX1, HNF1A, HNF1B, HNF4A, HNRNPA1, HOXA6, HOXD11, HOXD12, HP, HPS6, HRAS, HSD11B1, HSD11B2,
HSF1, HSP90AA1, HSPA1A, HSPA5, HSPB1, HSPH1, HTATIP2, HTR2A, HTR2C, HTRA1, HTRA2, ICAM1, ID1, ID4, IDH1, IDH2, IDO1, IER3, IFIH1, IFITM1, IFN1@, IFNA1, IFNAR1, IFNAR2, IFNG,
IFNL1, IFNL2, IFNL3, IFNLR1, IGF1, IGF1R, IGF2, IGF2BP3, IGFBP1, IGFBP2, IGFBP3, IGK, IGL, IKBKB, IL10, IL10RB, IL12A, IL15, IL17A, IL18, IL1A, IL1B, IL1RAP, IL1RN, IL2,
IL20RA, IL26, IL33, IL5, IL6, IL6R, IL6ST, IL7, IMP3, INHA, INPPL1, INS, INSR, IP6K2, IRF1, IRF5, IRF7, IRS1, IRS2, ISG15, ITGB1, ITPR2, ITPRIP, JAK1, JAK2,
JSRP1, JUN, JUP, KAT2B, KCNA3, KCNA4, KCNB1, KCNE1, KCNE2, KCNH2, KCNJ11, KCNJ2, KCNJ3, KCNJ8, KCNK5, KCNMA1, KCNMB1, KCNMB4, KCNN2, KCNN3, KCNN4, KCNQ1, KCNQ4, KCNV2, KEAP1,
KIF20A, KIN, KIR2DL1, KIR2DS1, KIT, KLF13, KLF4, KLF6, KLF7, KLF9, KLK3, KLRK1, KMT2A, KRAS, KRT19, KRT5, KRT6A, KRT6B, KSR1, L1CAM, LAMP3, LANCL2, LCK, LCN2, LEP,
LEPQTL1, LEPR, LEPROT, LEPROTL1, LGALS1, LGALS13, LGALS3, LGALS4, LHCGR, LILRB1, LIN28A, LIPC, LIPG, LMNA, LNX1, LONP1, LOX, LPIN1, LPL, LRIG1, LRP1, LRRK2, LTF, LY75, LY96,
LYN, LYPLAL1, MAD2L1, MAD2L2, MAF, MAGI2, MAOA, MAP2K1, MAP3K14, MAP3K5, MAP4K1, MAPK1, MAPK14, MAPK3, MAPKAPK2, MAPT, MBNL1, MC1R, MC2R, MCL1, MCM2, MDM2, MED25, MEF2C, MEN1,
MET, MFN2, MGAT3, MGAT5, MGMT, MICA, MIF, MIR100, MIR103A1, MIR122, MIR125A, MIR1287, MIR138-1, MIR141, MIR143, MIR146A, MIR155, MIR15A, MIR16-1, MIR17HG, MIR181A2, MIR187, MIR195, MIR200A, MIR200B,
MIR21, MIR210, MIR214, MIR221, MIR222, MIR223, MIR224, MIR27A, MIR302A, MIR30A, MIR31, MIR34A, MIR367, MIR381, MIR497, MIR657, MIR98, MIRLET7A1, MKI67, MKNK1, MLH1, MLXIPL, MMP12, MMP19, MMP2,
MMP7, MNDA, MORF4L1, MPO, MRE11, MS4A1, MSLN, MSN, MSX2, MT1G, MTCH2, MTHFR, MTMR9, MTNR1B, MTOR, MUC1, MUC16, MUC3A, MVK, MX2, MYB, MYC, MYCN, MYH7, MYOD1,
NAMPT, NANOG, NAPSA, NAT2, NCAM2, NCOR1, NDRG2, NDUFA13, NDUFB6, NECTIN1, NEDD4L, NEGR1, NEIL2, NEIL3, NES, NEU3, NEWENTRY, NF1, NF2, NFE2L2, NFKB1, NFKB2, NFKBIA, NGFR, NKX2-1,
NKX2-2, NKX3-1, NLRC4, NLRP12, NME1, NOD1, NOS2, NOS3, NOTCH1, NOTCH3, NOX1, NOX5, NPC1, NPM1, NPPA, NPPB, NPR1, NPRL2, NPSR1, NPY, NR2C2, NR3C1, NR4A2, NR5A1, NR5A2,
NRAS, NRG1, NRG3, NT5C2, NTRK2, NUCB2, NUMB, OGG1, OLA1, OLR1, OPN4, OPRD1, OPRK1, OPRM1, ORAI1, ORAI3, OSMR, OTX2, OXT, OXTR, P2RX1, P2RX2, P2RX3, P2RX4, P2RX7,
P2RY2, PAK1, PAPPA, PARG, PARK7, PARP1, PAWR, PAX2, PAX8, PBX1, PCA3, PDCD4, PDE4A, PDE4D, PDGFA, PDGFB, PDGFRA, PEA15, PEBP1, PEBP4, PECAM1, PELP1, PEX26, PGR, PGRMC1,
PHLPP1, PHLPP2, PIAS3, PID1, PIK3CA, PIK3CB, PIK3CG, PIM3, PIN1, PIP, PKD1, PKM, PLA2G2A, PLA2R1, PLAT, PLAUR, PLK1, PMAIP1, PML, PNPLA2, PNPLA3, POLB, POLH, POLQ, POLR1G,
POLR1H, POMC, PON1, PON3, POR, POU5F1, PPARA, PPARD, PPARG, PPARGC1A, PPM1K, PPP1R14A, PPP1R1B, PPP2CA, PPP2R3C, PPP6C, PRAME, PRDX4, PREX2, PRKAA1, PRKAA2, PRKACA, PRKAG2, PRKAR2B, PRKCA,
PRKCB, PRKCD, PRKCE, PRKCI, PRKCZ, PRKDC, PRKG1, PRKN, PRLR, PRP4K, PRPS1, PRSS1, PRSS2, PSEN1, PSMB8, PTAFR, PTCH1, PTEN, PTGDS, PTGER1, PTGS1, PTGS2, PTH, PTHLH, PTK2,
PTOV1, PTPN1, PTPN11, PTPN13, PTPN2, PTPN3, PTPN6, PTPRC, PTPRF, PTPRK, PTPRVP, PVALB, PVR, PVT1, PYCARD, PYY, RAC1, RAD51, RAD51B, RAF1, RALBP1, RANBP1, RAP1A, RAPGEF3, RARA,
RARB, RARRES2, RASSF1, RB1, RBP4, RECQL4, REG4, RELA, RELB, REN, REST, RET, RETN, RHO, RHOA, RHOJ, RLN1, RNASEL, RNF2, RORC, RPE65, RPL19, RPS6KA1, RRAD, RRM1,
RRM2, RTN1, RTN4, RUNX1, RUNX2, RUVBL1, RYR1, RYR3, S100A4, S100A8, S100A9, S100B, S100P, S1PR4, SALL4, SAMHD1, SAT1, SBF1, SCARB1, SCD, SCGB2A2, SCN10A, SCN2A, SCN4A, SCN5A,
SCN9A, SCNN1A, SDC1, SDC2, SECISBP2, SELE, SELL, SEMA3C, SERPINA12, SERPINA6, SERPINB9, SERPINE1, SERPINF1, SFN, SGCE, SGK1, SH2B1, SH2D1A, SHBG, SHC1, SHH, SIRT1, SIRT2, SIRT4, SKP2,
SLC12A1, SLC18A2, SLC22A4, SLC25A4, SLC25A6, SLC28A1, SLC29A1, SLC29A2, SLC2A1, SLC2A3, SLC2A4, SLC30A8, SLC31A2, SLC39A14, SLC4A4, SLC6A2, SLC6A3, SLC6A4, SLC6A9, SLC9A1, SLC9A3, SMAD7, SMARCA2, SMARCA4, SMARCB1,
SMC1A, SMG1, SMTN, SNAI2, SNX2, SOCS1, SOCS3, SOD1, SOD2, SOX2, SOX9, SP1, SPRY2, SQSTM1, SRC, SRD5A3, SREBF1, SSTR1, SSTR2, STAT1, STAT3, STAT4, STAT5A, STEAP1, STEAP4,
STIM1, STK11, STUB1, SULF2, SYK, SYT2, TAC1, TACC3, TAS1R1, TAS1R3, TAS2R16, TAS2R38, TBL1XR1, TBXA2R, TBXT, TCF7L2, TEK, TERF2IP, TERT, TF, TFAP2A, TFAP2B, TFAP2C, TFF1, TFPI,
TFRC, TGFB1, TGFB1I1, TGFBR2, TGIF1, TGM2, TGM6, THRB, TIE1, TIGAR, TIMP1, TK1, TLE1, TLR5, TLR7, TLX3, TMX1, TNF, TNFRSF10A, TNFRSF10B, TNFRSF10C, TNFRSF10D, TNFRSF11B, TNFRSF1A, TNFRSF1B,
TNFRSF9, TNFSF10, TNFSF11, TNNC1, TNNI3, TNNT2, TNS4, TOP1, TOP2A, TOP2B, TOR1A, TP53, TP63, TP73, TPCN2, TPMT, TPX2, TRADD, TRAF3, TRH, TRIB3, TRIM16, TRIM5, TRO, TRPA1,
TRPC4, TRPM2, TRPM4, TRPM6, TRPM7, TRPM8, TRPV1, TSC1, TSPO, TTR, TUBB3, TWIST1, TXNIP, TYMP, TYMS, UBE2I, UBE2T, UCHL1, UCP2, UCP3, UIMC1, UMPS, UNG, UPK2, USF1,
USH2A, USP7, UTS2, UTS2R, UVRAG, VDAC1, VDR, VEGFA, VHL, VKORC1, VPS33A, VSNL1, VWF, WFS1, WNK1, WNT1, WRN, WSB1, WT1, WWOX, XAF1, XIAP, XRCC1, XRCC3, XRCC4,
XRCC5, YAP1, YBX1, YWHAZ, ZNF195, ZNF350, ZNF516
